intracranial aneurysm
Xenopus laevis, Alliance of Genome Resources disease annotations

Abnormal outpouching in the wall of intracranial blood vessels. Most common are the saccular (berry) aneurysms located at branch points in CIRCLE OF WILLIS at the base of the brain. Vessel rupture results in SUBARACHNOID HEMORRHAGE or INTRACRANIAL HEMORRHAGES. Giant aneurysms (>2.5 cm in diameter) may compress adjacent structures, including the OCULOMOTOR NERVE. (From Adams et al., Principles of Neurology, 6th ed, p841)

Identifier: DOID:10941
Synonyms: Anterior Cerebral Artery Aneurysm; Anterior Communicating Artery Aneurysm; Basilar Artery Aneurysm; basilar artery aneurysms; Berry Aneurysm; Berry Aneurysms
Parent terms: is a intracranial arterial disease; is a cerebral arterial disease; is a Aneurysm
Child terms with annotated genes: intracranial berry aneurysm (1)
Evidence codes: IEA electronic annotation

Associated genes (34):
- edn1.S (endothelin 1 S homeolog): marker via orthology, IEA based on EDN1 (Hsa)
- bcl2.L (B-cell CLL/lymphoma 2 L homeolog): implicated via orthology, IEA based on BCL2 (Hsa)
- eng.S (endoglin S homeolog): implicated via orthology, IEA based on ENG (Hsa)
- mmp9.2.S (matrix metallopeptidase 9 gene 2 S homeolog): implicated via orthology, IEA based on MMP9 (Hsa) | marker via orthology, IEA based on MMP9 (Hsa)
- klf5.L (KLF transcription factor 5 L homeolog): marker via orthology, IEA based on KLF5 (Hsa)
- col22a1.L (collagen, type XXII, alpha 1 L homeolog): implicated via orthology, IEA based on COL22A1 (Hsa)
- pkd1.L (polycystin 1, transient receptor potential channel interacting L homeolog): implicated via orthology, IEA based on PKD1 (Hsa)
- mmp9.2.L (matrix metallopeptidase 9 gene 2 L homeolog): implicated via orthology, IEA based on MMP9 (Hsa) | marker via orthology, IEA based on MMP9 (Hsa)
- ctsb.L (cathepsin B L homeolog): marker via orthology, IEA based on CTSB (Hsa)
- vegfa.L (vascular endothelial growth factor A L homeolog): marker via orthology, IEA based on VEGFA (Hsa)
- col1a2.L (collagen type I alpha 2 L homeolog): implicated via orthology, IEA based on COL1A2 (Hsa)
- bcl2.S (B-cell CLL/lymphoma 2 S homeolog): implicated via orthology, IEA based on BCL2 (Hsa)
- eng.L (endoglin L homeolog): implicated via orthology, IEA based on ENG (Hsa)
- mmp14.L (matrix metallopeptidase 14 L homeolog): marker via orthology, IEA based on MMP14 (Hsa)
- kmt2d.S (lysine methyltransferase 2D S homeolog): implicated via orthology, IEA based on KMT2D (Hsa)
- kmt2d.L (lysine methyltransferase 2D L homeolog): implicated via orthology, IEA based on KMT2D (Hsa)
- mmp14.S (matrix metallopeptidase 14 S homeolog): marker via orthology, IEA based on MMP14 (Hsa)
- klf5.S (KLF transcription factor 5 S homeolog): marker via orthology, IEA based on KLF5 (Hsa)
- col1a2.S (collagen type I alpha 2 S homeolog): implicated via orthology, IEA based on COL1A2 (Hsa)
- edn1.L (endothelin 1 L homeolog): marker via orthology, IEA based on EDN1 (Hsa)
- vcan.L (versican L homeolog): implicated via orthology, IEA based on VCAN (Hsa)
- vwf.L (von Willebrand factor L homeolog): marker via orthology, IEA based on VWF (Hsa)
- ctsk.S (cathepsin K S homeolog): marker via orthology, IEA based on CTSK (Hsa)
- ctsb.S (cathepsin B S homeolog): marker via orthology, IEA based on CTSB (Hsa)
- mmp2.S (matrix metallopeptidase 2 S homeolog): implicated via orthology, IEA based on MMP2 (Hsa) | marker via orthology, IEA based on MMP2 (Hsa)
- mmp9.S (matrix metallopeptidase 9 gene 1 S homeolog): implicated via orthology, IEA based on MMP9 (Hsa) | marker via orthology, IEA based on MMP9 (Hsa)
- vegfa.S (vascular endothelial growth factor A S homeolog): marker via orthology, IEA based on VEGFA (Hsa)
- ctss.S (cathepsin S S homeolog): marker via orthology, IEA based on CTSS (Hsa)
- il6.S (interleukin 6 S homeolog): implicated via orthology, IEA based on IL6 (Hsa)
- pkd2.L (polycystin 2, transient receptor potential cation channel L homeolog): implicated via orthology, IEA based on PKD2 (Hsa)
- ctss.L (cathepsin S L homeolog): marker via orthology, IEA based on CTSS (Hsa)
- ctsk.L (cathepsin K L homeolog): marker via orthology, IEA based on CTSK (Hsa)
- il6.L (interleukin 6 L homeolog): implicated via orthology, IEA based on IL6 (Hsa)
- vcan.S (versican S homeolog): implicated via orthology, IEA based on VCAN (Hsa)

Further genes annotated to more specific terms (1):
thsd1.L
